# Atg1/ULK1 kinase complex

Organism: Caenorhabditis elegans
Source: Gene Ontology annotations
Aspect: cellular component
Evidence codes: IBA biological aspect of ancestor

A protein complex consisting of Atg1 (or Atg1 homologs e.g. ULK1, ULK2 in mammals) and Atg13 along with other proteins that regulate its function (e.g. Atg17 in yeast or RB1CC1(FIP200) in mammals). This complex has serine/threonine protein kinase activity and is involved in autophagosome formation.

Genes annotated directly (3):
- atg-13 (Autophagy-related protein 13 homolog): part of, IBA
- epg-9 (Autophagy-related protein 101): part of, IBA
- epg-7 (Autophagy-related protein 11 C-terminal domain-containing protein): part of, IBA

Identifier: GO:1990316
Synonyms: ATG1 kinase complex; ATG1-ATG13 complex; ATG1/ULK1 signaling complex; Atg1p signalling complex; autophagy-initiation complex; ULK complex
Parent terms: is a serine/threonine protein kinase complex; part of cytoplasm
